GO term: rRNA primary transcript binding
Species: Drosophila melanogaster
Database: Gene Ontology annotations
Description: Binding to an unprocessed ribosomal RNA transcript.
Identifier: GO:0042134
Synonyms: pre-rRNA binding
Parent terms: is a rRNA binding
Aspect: molecular function
Evidence codes: IBA biological aspect of ancestor; IEA electronic annotation; ISS sequence or structural similarity

Genes annotated directly (3):
- Pop4 (POP4 ribonuclease P/MRP subunit): enables, ISS
- CG6712 (uncharacterized protein): enables, IEA; IBA
- CG11920 (uncharacterized protein): enables, IEA; IBA
